Phenotype: resistance to chemicals: decreased (succinic acid)
Species: Saccharomyces cerevisiae S288C
Database: Saccharomyces Genome Database phenotype annotations
Parent terms: is a resistance to chemicals: decreased

Genes whose perturbation gives this phenotype (1):
- GAS1 (1,3-beta-glucanosyltransferase GAS1): null, classical genetics, reduced acid tolerance PMID:40015526
